Organism: Homo sapiens
Source: miEAA, MNDR precursor

microRNAs (3):
hsa-mir-10b, hsa-mir-27a, hsa-mir-155

microRNA set: Intervertebral disc degeneration
